# ubiquinone biosynthetic process

Organism: Aspergillus nidulans FGSC A4
Source: Gene Ontology annotations
Aspect: biological process
Evidence codes: IBA biological aspect of ancestor; IEA electronic annotation

The chemical reactions and pathways resulting in the formation of ubiquinone, a lipid-soluble electron-transporting coenzyme.

Genes annotated directly: involved in, IBA (10):
ANIA_03228, ANIA_03596, ANIA_06091, ANIA_08125, ANIA_08918, ANIA_09032, ANIA_10440, ANIA_10624, ANIA_10787, ausN

Genes annotated directly: involved in, IBA; IEA (11):
ANIA_06572, ANIA_01999, ANIA_10888, ANIA_10340, ANIA_04002, coq4, COQ7, COQ6, ANIA_03738, ANIA_01743, horA

Identifier: GO:0006744
Synonyms: coenzyme Q biosynthesis; coenzyme Q biosynthetic process; ubiquinone anabolism; ubiquinone biosynthesis; ubiquinone formation; ubiquinone synthesis
Parent terms: is a ubiquinone metabolic process; is a quinone biosynthetic process
